Gene set: Phosphatase Activity (GO:0016791)
Species: Homo sapiens
Database: Enrichr library GO Molecular Function 2026
Set type: genes annotated to a Gene Ontology molecular function
Resource: http://www.geneontology.org/

Genes (80):
- ACP1 (acid phosphatase 1)
- ACP2 (acid phosphatase 2, lysosomal)
- ACP3 (acid phosphatase 3)
- ACP4 (acid phosphatase 4)
- ACP5 (acid phosphatase 5, tartrate resistant)
- ACP6 (acid phosphatase 6, lysophosphatidic)
- ALPG (alkaline phosphatase, germ cell)
- ALPI (alkaline phosphatase, intestinal)
- ALPL (alkaline phosphatase, biomineralization associated)
- ALPP (alkaline phosphatase, placental)
- ANGEL1 (angel homolog 1)
- ANGEL2 (angel homolog 2)
- APTX (aprataxin)
- ATP1A2 (ATPase Na+/K+ transporting subunit alpha 2)
- BPNT2 (3'(2'), 5'-bisphosphate nucleotidase 2)
- CILP (cartilage intermediate layer protein)
- CILP2 (cartilage intermediate layer protein 2)
- DCPH1 (damage control phosphatase 1)
- DUSP10 (dual specificity phosphatase 10)
- DUSP11 (dual specificity phosphatase 11)
- DUSP12 (dual specificity phosphatase 12)
- DUSP13A (dual specificity phosphatase 13A)
- DUSP13B (dual specificity phosphatase 13B)
- DUSP15 (dual specificity phosphatase 15)
- DUSP16 (dual specificity phosphatase 16)
- DUSP18 (dual specificity phosphatase 18)
- DUSP23 (dual specificity phosphatase 23)
- DUSP28 (dual specificity phosphatase 28)
- DUSP3 (dual specificity phosphatase 3)
- DUSP4 (dual specificity phosphatase 4)
- DUSP5 (dual specificity phosphatase 5)
- DUSP8 (dual specificity phosphatase 8)
- ENOPH1 (enolase-phosphatase 1)
- ENPP1 (ectonucleotide pyrophosphatase/phosphodiesterase 1)
- EPHX2 (epoxide hydrolase 2)
- EPM2A (EPM2A glucan phosphatase, laforin)
- HDDC2 (HD domain containing 2)
- HDHD2 (haloacid dehalogenase like hydrolase domain containing 2)
- INPP5K (inositol polyphosphate-5-phosphatase K)
- LHPP (phospholysine phosphohistidine inorganic pyrophosphate phosphatase)
- MDP1 (magnesium dependent phosphatase 1)
- MINPP1 (multiple inositol-polyphosphate phosphatase 1)
- NANP (N-acetylneuraminic acid phosphatase)
- NOCT (nocturnin)
- NT5C (5', 3'-nucleotidase, cytosolic)
- NT5DC1 (5'-nucleotidase domain containing 1)
- NT5DC2 (5'-nucleotidase domain containing 2)
- NT5DC3 (5'-nucleotidase domain containing 3)
- NT5E (5'-nucleotidase ecto)
- NT5M (5',3'-nucleotidase, mitochondrial)
- OCRL (OCRL inositol polyphosphate-5-phosphatase)
- PANK4 (pantothenate kinase 4 (inactive))
- PDXP (pyridoxal phosphatase)
- PGP (phosphoglycolate phosphatase)
- PHOSPHO1 (phosphoethanolamine/phosphocholine phosphatase 1)
- PHOSPHO2 (phosphatase, orphan 2)
- PLPP1 (phospholipid phosphatase 1)
- PLPP6 (phospholipid phosphatase 6)
- PLPPR1 (phospholipid phosphatase related 1)
- PLPPR4 (phospholipid phosphatase related 4)
- PNKP (polynucleotide kinase 3'-phosphatase)
- PPP1CA (protein phosphatase 1 catalytic subunit alpha)
- PPP1CB (protein phosphatase 1 catalytic subunit beta)
- PPP1CC (protein phosphatase 1 catalytic subunit gamma)
- PPP5C (protein phosphatase 5 catalytic subunit)
- PRUNE1 (prune exopolyphosphatase 1)
- PSPH (phosphoserine phosphatase)
- PTEN (phosphatase and tensin homolog)
- PTPMT1 (protein tyrosine phosphatase mitochondrial 1)
- PTPN22 (protein tyrosine phosphatase non-receptor type 22)
- PTPRJ (protein tyrosine phosphatase receptor type J)
- PTPRM (protein tyrosine phosphatase receptor type M)
- PTPRO (protein tyrosine phosphatase receptor type O)
- PUDP (pseudouridine 5'-phosphatase)
- PXYLP1 (2-phosphoxylose phosphatase 1)
- RNGTT (RNA guanylyltransferase and 5'-phosphatase)
- SACM1L (SAC1 like phosphatidylinositide phosphatase)
- SBF1 (SET binding factor 1)
- SYNJ1 (synaptojanin 1)
- THNSL2 (threonine synthase like 2)
